Organism: Mus musculus
Source: miEAA, GO Annotations indirect mature

microRNAs (1):
- mmu-miR-136-5p

microRNA set: histone H2B C-terminal K residue ubiquitin ligase activity (GO:0140850)
